Phenotype: abnormally localised microtubule
Species: Xenopus laevis
Database: Xenbase phenotype annotations
Description: An abnormally localised microtubule.
Identifier: XPO:0127876
Synonyms: abnormal position of microtubule

Genes whose perturbation gives this phenotype (2):
- dsp.S (desmoplakin S homeolog): morpholino injection PMID:30935896
- dsp.L (desmoplakin L homeolog): morpholino injection PMID:30935896
